GO term: pteridine metabolic process
Species: Mus musculus
Database: Gene Ontology annotations
Description: The chemical reactions and pathways involving pteridine, pyrazino(2,3-dipyrimidine), the parent structure of pterins and the pteroyl group.
Identifier: GO:0019889
Synonyms: pteridine metabolism
Parent terms: is a pteridine-containing compound metabolic process
Aspect: biological process
Evidence codes: IMP mutant phenotype

Genes annotated directly (1):
- Spr (sepiapterin reductase): acts upstream of or within, IMP (occurs in liver) PMID:16532389; IMP (occurs in brain) PMID:16532389
